# growth cone lamellipodium

Organism: Drosophila melanogaster
Source: Gene Ontology annotations
Aspect: cellular component
Evidence codes: IDA direct assay

A thin sheetlike process extended by the leading edge of an axonal or dendritic growth cone; contains a dense meshwork of actin filaments.

Genes annotated directly (1):
- psidin (phagocyte signaling impaired): located in, IDA PMID:23152593

Identifier: GO:1990761
Parent terms: is a lamellipodium; is a neuron projection; part of growth cone
